vitelline envelope
Homo sapiens, Harmonizome dataset COMPARTMENTS Text-mining Protein Localization Evidence Scores

A glycoprotein-based structure that lies outside the plasma membrane and surrounds the egg before fertilization. (Gene Ontology, GO_0060388)

Set type: cellular component
Association: protein-cellular component associations from automated text-mining of biomedical literature
Measurement: association by text-mining

Genes (55):
- ZP3 (zona pellucida glycoprotein 3)
- ZP2 (zona pellucida glycoprotein 2)
- ZP1 (zona pellucida glycoprotein 1)
- LMLN (leishmanolysin like peptidase)
- ZP4 (zona pellucida glycoprotein 4)
- GCHFR (GTP cyclohydrolase I feedback regulator)
- KLK11 (kallikrein related peptidase 11)
- FURIN (furin, paired basic amino acid cleaving enzyme)
- LECT2 (leukocyte cell derived chemotaxin 2)
- LPO (lactoperoxidase)
- PDPN (podoplanin)
- FES (FES proto-oncogene, tyrosine kinase)
- MSH6 (mutS homolog 6)
- NAT10 (N-acetyltransferase 10)
- HACD3 (3-hydroxyacyl-CoA dehydratase 3)
- MUC3A (mucin 3A, cell surface associated)
- WRNIP1 (WRN helicase interacting protein 1)
- PLVAP (plasmalemma vesicle associated protein)
- CTRL (chymotrypsin like)
- RNPEP (arginyl aminopeptidase)
- NADK (NAD kinase)
- GANC (glucosidase alpha, neutral C)
- SPN (sialophorin)
- ACR (acrosin)
- AMBP (alpha-1-microglobulin/bikunin precursor)
- CYP19A1 (cytochrome P450 family 19 subfamily A member 1)
- ESR1 (estrogen receptor 1)
- TAMALIN (trafficking regulator and scaffold protein tamalin)
- FADS2 (fatty acid desaturase 2)
- NAGA (alpha-N-acetylgalactosaminidase)
- PSMB10 (proteasome 20S subunit beta 10)
- HSPA1B (heat shock protein family A (Hsp70) member 1B)
- THRB (thyroid hormone receptor beta)
- FRY (FRY microtubule binding protein)
- MANBA (mannosidase beta)
- PER1 (period circadian regulator 1)
- DBI (diazepam binding inhibitor, acyl-CoA binding protein)
- ERVW-1 (endogenous retrovirus group W member 1, envelope)
- HAND2 (heart and neural crest derivatives expressed 2)
- UGT1A3 (UDP glucuronosyltransferase family 1 member A3)
- HPX (hemopexin)
- HSPA1A (heat shock protein family A (Hsp70) member 1A)
- GSR (glutathione-disulfide reductase)
- UGT1A7 (UDP glucuronosyltransferase family 1 member A7)
- UGT1A10 (UDP glucuronosyltransferase family 1 member A10)
- UGT1A4 (UDP glucuronosyltransferase family 1 member A4)
- UGT1A8 (UDP glucuronosyltransferase family 1 member A8)
- UGT1A5 (UDP glucuronosyltransferase family 1 member A5)
- UGT1A9 (UDP glucuronosyltransferase family 1 member A9)
- LGALS7 (galectin 7)
- UGT1A1 (UDP glucuronosyltransferase family 1 member A1)
- MUC2 (mucin 2, oligomeric mucus/gel-forming)
- FTL (ferritin light chain)
- FTH1 (ferritin heavy chain 1)
- WNT3A (Wnt family member 3A)
